Proteins Involved in Adhesion, Migration and Invasion of Endometriotic Cell
Homo sapiens, Enrichr library Elsevier Pathway Collection

Set type: genes taking part in a curated pathway
Resource: http://www.transgene.ru/disease-pathways/

Genes (18):
- CDH1 (cadherin 1)
- CDH3 (cadherin 3)
- CTNNB1 (catenin beta 1)
- CXCL8 (C-X-C motif chemokine ligand 8)
- IL1B (interleukin 1 beta)
- ITGB1 (integrin subunit beta 1)
- MMP1 (matrix metallopeptidase 1)
- MMP2 (matrix metallopeptidase 2)
- MMP3 (matrix metallopeptidase 3)
- MMP7 (matrix metallopeptidase 7)
- MMP9 (matrix metallopeptidase 9)
- NANOG (Nanog homeobox)
- POU5F1 (POU class 5 homeobox 1)
- SNAI2 (snail family transcriptional repressor 2)
- TIMP1 (TIMP metallopeptidase inhibitor 1)
- TNF (tumor necrosis factor)
- TWIST1 (twist family bHLH transcription factor 1)
- VIM (vimentin)
